# Autosomal systemic lupus erythematosus ORPHA:300345

Organism: Homo sapiens
Source: Enrichr library Orphanet Augmented 2021
Set type: genes associated with a disease
Resource: http://www.orphadata.org/

Genes (105):
ADCY4, ADORA3, APOL1, BLNK, C1QA, C1QB, C1QC, C1R, C2, C4A, C4B, CCL14, CCL19, CCL21, CD14, CD163, CD209, CD4, CD74, CD86, CD93, CIITA, CLEC10A, CLEC3B, CMKLR1,
CSF1R, CSF2RB, CTSS, CXCL9, CYBB, DNASE1, DNASE1L3, F13A1, FCER1G, FCGR2B, FCGR2C, FCGR3A, FGD2, FGL2, FGR, FOLR2, FPR3, GGTA1P, GIMAP8, HCK, HK3, HSPA7, IGHA1, IGHA2, IGHG1,
IGHG2, IGHG3, IGHG4, IGHM, IGKC, IGLC1, IGLC2, IGLC3, IGLL5, ITGAX, JCHAIN, LGALS9, LILRB1, LILRB2, LILRB4, LILRB5, LYVE1, LYZ, MNDA, MPEG1, MRC1, MS4A14, MS4A4A, MS4A6A, MS4A7,
MYH11, MYO15B, NFAM1, OXER1, P2RY13, PECAM1, PLVAP, PRKCD, RAMP3, RNASE6, SERPINA1, SIDT2, SIGLEC1, SIGLEC7, SLAMF8, SLC15A3, SLCO2B1, SPI1, STAB1, STAT2, TAPBPL, TMEM176A, TMEM176B, TNFRSF14, TNFSF10,
TYMP, TYROBP, UBA7, VSIG4, WDFY4
